Organism: Homo sapiens
Source: miEAA, NPInter mature

microRNAs (47):
- hsa-miR-1197
- hsa-miR-133a-3p
- hsa-miR-133b
- hsa-miR-138-2-3p
- hsa-miR-145-3p
- hsa-miR-193b-3p
- hsa-miR-194-5p
- hsa-miR-199a-5p
- hsa-miR-199b-5p
- hsa-miR-2110
- hsa-miR-2114-3p
- hsa-miR-22-3p
- hsa-miR-28-3p
- hsa-miR-3139
- hsa-miR-3144-3p
- hsa-miR-3151-5p
- hsa-miR-3177-3p
- hsa-miR-3180-3p
- hsa-miR-3197
- hsa-miR-320e
- hsa-miR-326
- hsa-miR-330-3p
- hsa-miR-335-3p
- hsa-miR-34a-3p
- hsa-miR-34c-3p
- hsa-miR-34c-5p
- hsa-miR-4303
- hsa-miR-4313
- hsa-miR-449a
- hsa-miR-449b-3p
- hsa-miR-485-3p
- hsa-miR-486-3p
- hsa-miR-491-3p
- hsa-miR-5195-3p
- hsa-miR-525-3p
- hsa-miR-558
- hsa-miR-573
- hsa-miR-602
- hsa-miR-641
- hsa-miR-665
- hsa-miR-708-3p
- hsa-miR-802
- hsa-miR-885-3p
- hsa-miR-9-3p
- hsa-miR-92a-2-5p
- hsa-miR-96-3p
- hsa-miR-96-5p

microRNA set: LZTS2
